glucan catabolic process
Saccharomyces cerevisiae S288C, Gene Ontology annotations

The chemical reactions and pathways resulting in the breakdown of glucans, polysaccharides consisting only of glucose residues.

Identifier: GO:0009251
Synonyms: glucan breakdown; glucan catabolism; glucan degradation
Parent terms: is a polysaccharide catabolic process; is a glucan metabolic process
Child terms with annotated genes: glycogen catabolic process (13)
Aspect: biological process
Evidence codes: IBA biological aspect of ancestor

Genes annotated directly: involved in, IBA (4):
EXG2, EXG1, SPR1, MRX18

Further genes annotated to more specific terms (13):
- ATG12 (Atg12p)
- ATG18 (phosphoinositide binding protein ATG18)
- ATG2 (Atg2p)
- ATG21 (Atg21p)
- ATG3 (Atg3p)
- ATG45 (Atg45p)
- GDB1 (bifunctional 4-alpha-glucanotransferase/amylo-alpha-1,6-glucosidase)
- GPH1 (glycogen phosphorylase)
- HSV2 (phosphatidylinositol-3,5-bisphosphate binding protein HSV2)
- PGM1 (phosphoglucomutase PGM1)
- PGM2 (phosphoglucomutase PGM2)
- SGA1 (glucan 1,4-alpha-glucosidase)
- SNX4 (Snx4p)
